Curated Gene Ontology annotations of one organism
Evidence codes: EXP inferred from experiment

extracellular region (cellular component, GO:0005576)
- A0A384E129 (Omega-conotoxin MoVIA): located in, EXP PMID:30194442

Organism: Conus moncuri
